# Pyosalpinx

Organism: Homo sapiens
Source: Harmonizome dataset DISEASES Text-mining Gene-Disease Association Evidence Scores 2025
Set type: disease
Association: gene-disease associations from automated text-mining of biomedical literature
Measurement: association by text-mining

Genes (11):
CRP EMP2 AMH CYYR1 CLPP FAM120C GNRH1 FIMP1 MPLKIP HSPD1 TLR2
